Organism: Homo sapiens
Source: Human Phenotype Ontology gene annotations

Genes with this phenotype in their diseases (2):
- NDUFB11 (NADH:ubiquinone oxidoreductase subunit B11): linear skin defects with multiple congenital anomalies 3 (OMIM:300952, 1/2)
- RET (ret proto-oncogene): multiple endocrine neoplasia type 2A (OMIM:171400)

Phenotype: Thyroid C cell hyperplasia
An abnormal growth of parafollicular (C-cells) cells.
Identifier: HP:0011781
Parent terms: is a Thyroid hyperplasia
